Organism: Caenorhabditis elegans
Source: WormBase anatomy annotations

Genes expressed here (3):
- ref-2 (Zinc finger transcription factor ref-2): WBPaper00005355
- lin-39 (Homeobox protein lin-39): WBPaper00001767
- lin-17 (Frizzled-4): WBPaper00027345

Structure: P6.p male
Identifier: WBbt:0008124
Parent terms: is a P6.p; is a hyp7 precursor cell
